# Adrenal Cortex Neoplasms

Organism: Homo sapiens
Source: miEAA, MNDR precursor

microRNAs (12):
- hsa-mir-1184-1
- hsa-mir-124-2
- hsa-mir-124-3
- hsa-mir-151a
- hsa-mir-1972-1
- hsa-mir-203a
- hsa-mir-371a
- hsa-mir-451a
- hsa-mir-486-1
- hsa-mir-509-1
- hsa-mir-663a
- hsa-mir-664a
